Organism: Rattus norvegicus
Source: Gene Ontology annotations
Aspect: biological process
Evidence codes: IBA biological aspect of ancestor; IDA direct assay; IEA electronic annotation; IMP mutant phenotype; ISO sequence orthology; ISS sequence or structural similarity

Genes annotated directly (11):
- Rin3 (Ras and Rab interactor 3): acts upstream of or within, ISO
- Anxa2 (annexin A2): involved in, ISO
- Sdcbp (syndecan binding protein): involved in, ISS; ISO
- Dlg4 (discs large MAGUK scaffold protein 4): involved in, IDA (has input UniProtKB:P08588) PMID:11526121
- Mtmr2 (myotubularin related protein 2): involved in, IMP PMID:20410104
- Lrpap1 (LDL receptor related protein associated protein 1): involved in, IBA; IEA; ISO
- Lrrtm1 (leucine rich repeat transmembrane neuronal 1): acts upstream of or within, ISO
- Fmr1 (fragile X messenger ribonucleoprotein 1): involved in, IMP PMID:17881561
- Atxn2 (ataxin 2): involved in, ISO
- Lrrtm2 (leucine rich repeat transmembrane neuronal 2): acts upstream of or within, ISO
- Mir199a2 (microRNA 199a-2): involved in, ISO

Genes annotated directly: involved in, IEA; ISO (5):
Ankrd13d, Wdr54, Ankrd13a, Ankrd13b, Pcsk9

Further genes annotated to more specific terms (2):
- Ubqln2 (ubiquilin 2)
- Necab2 (N-terminal EF-hand calcium binding protein 2)

GO term: negative regulation of receptor internalization
Any process that stops, prevents, or reduces the frequency, rate or extent of receptor internalization.
Identifier: GO:0002091
Synonyms: down regulation of receptor internalization; down-regulation of receptor internalization; downregulation of receptor internalization
Parent terms: is a regulation of receptor internalization; is a negative regulation of receptor-mediated endocytosis
Regulates: negatively regulates receptor internalization
Child terms with annotated genes: negative regulation of G protein-coupled receptor internalization (2)
